Reactome Pathways
Organism: Homo sapiens
Source: Harmonizome
sets of proteins participating in pathways

TWIK-related alkaline pH activated K+ channel (TALK): KCNK16, KCNK17
Phosphorylation of proteins involved in the G2/M transition by Cyclin A:Cdc2 complexes: CCNA1, CCNA2, CDK1
Neurotransmitter uptake and Metabolism In Glial Cells: GLUL, SLC1A2, SLC1A3, SLC38A1
Progressive trimming of alpha-1,2-linked mannose residues from Man9/8/7GlcNAc2 to produce Man5GlcNAc2: MAN1A1, MAN1A2, MAN1C1
Beta oxidation of lauroyl-CoA to decanoyl-CoA-CoA: ACADL, ECHS1, HADH, HADHA, HADHB
Telomere C-strand synthesis initiation: POLA1, POLA2, POLE, POLE2, PRIM1, PRIM2
Mineralocorticoid biosynthesis: CGA, CYP11B2, CYP21A2, HSD3B1, HSD3B2, LHB
  The chemical reactions and pathways resulting in the formation of mineralocorticoids, hormonal C21 corticosteroids synthesized from cholesterol. (Gene Ontology, GO_0006705)
